Organism: Homo sapiens
Source: Human Phenotype Ontology gene annotations
Further genes annotated only to more specific terms: 1722

Genes in whose patients this phenotype was looked for and not seen (3):
- CACHD1 (cache domain containing 1): Davis-Wells syndrome (OMIM:621566, 0/3)
- FUCA1 (alpha-L-fucosidase 1): fucosidosis (OMIM:230000, 0/1)
- LRRC7 : autosomal dominant intellectual developmental disorder 77 (OMIM:621415, 0/10)

Phenotype: Abnormality of skull size
Any abnormality of the size of the skull.
Identifier: HP:0000240
Synonyms: Abnormality of cranium size
Parent terms: is a Abnormal skull morphology
Child terms with annotated genes: Increased head circumference (488); Decreased head circumference (1445)
